extracellularly glycine-gated ion channel activity
Xenopus tropicalis, Gene Ontology annotations

Enables the transmembrane transfer of an ion by a channel that opens when glycine is bound by the channel complex or one of its constituent parts on the extracellular side of the plasma membrane.

Identifier: GO:0016933
Synonyms: extracellular-glycine-gated ion channel activity
Parent terms: is a excitatory extracellular ligand-gated monoatomic ion channel activity
Child terms with annotated genes: extracellularly glycine-gated chloride channel activity (4)
Aspect: molecular function
Evidence codes: IEA electronic annotation

Genes annotated directly (1):
- glrb (glycine receptor beta): enables, IEA

Further genes annotated to more specific terms (3):
glra3, glra2, glra1
